GO term: NuRD complex
Species: Bos taurus
Database: Gene Ontology annotations
Description: An approximately 2 MDa multi-subunit complex that exhibits ATP-dependent chromatin remodeling activity in addition to histone deacetylase (HDAC) activity, and has been shown to establish transcriptional repression of a number of target genes in vertebrates, invertebrates and fungi. Amongst its subunits, the NuRD complex contains histone deacetylases, histone binding proteins and Mi-2-like proteins.
Identifier: GO:0016581
Synonyms: NRD complex; nucleosome remodeling and histone deacetylation complex
Parent terms: is a histone deacetylase complex; is a transcription regulator complex; is a CHD-type complex
Aspect: cellular component
Evidence codes: IBA biological aspect of ancestor; IEA electronic annotation; ISS sequence or structural similarity

Genes annotated directly (9):
- CDK2AP2 (cyclin dependent kinase 2 associated protein 2): part of, ISS
- CHD5 (chromodomain helicase DNA binding protein 5): part of, IEA
- HDAC1 (histone deacetylase 1): part of, ISS; IBA; IEA
- HDAC2 (histone deacetylase 2): part of, IEA
- MBD3 (methyl-CpG binding domain protein 3): part of, IEA
- MTA1 (metastasis associated 1): part of, IBA
- MTA3 (metastasis associated 1 family member 3): part of, ISS; IBA
- RBBP4 (RB binding protein 4, chromatin remodeling factor): part of, IEA; ISS; IBA
- RBBP7 (RB binding protein 7, chromatin remodeling factor): part of, ISS; IBA

Genes annotated directly: part of, IBA; IEA (4):
- CHD3 (chromodomain helicase DNA binding protein 3)
- CHD4 (chromodomain helicase DNA binding protein 4)
- GATAD2A (GATA zinc finger domain containing 2A)
- MBD2 (methyl-CpG binding domain protein 2)
